Organism: Gallus gallus
Source: Gene Ontology annotations
Aspect: biological process
Evidence codes: IEA electronic annotation

Genes annotated directly (1):
- POU3F4 (POU class 3 homeobox 4): involved in, IEA

GO term: negative regulation of mesenchymal cell apoptotic process
Any process that stops, prevents or reduces the frequency, rate or extent of mesenchymal cell apoptotic process.
Identifier: GO:2001054
Parent terms: is a negative regulation of apoptotic process; is a regulation of mesenchymal cell apoptotic process
Regulates: negatively regulates mesenchymal cell apoptotic process
